Organism: Homo sapiens
Source: ChEA3 tissue library, endocrine glands
Content: genes co-expressed with the factor in samples of this tissue

Co-expressed genes (300):
KLF8, HEATR5B, TRIM39, ACOXL, KCNAB3, RP11-603K19.1, EIF4BP2, TNNT2, PLPPR4, MTMR10, NCF4, C1orf146, RPL12P7, RP11-465I4.3, PDSS2, AC005740.3, NPHS2, DDX50P1, AC005077.7, ISLR2, RPL31P50, ATP8B5P, RPL12P26, NAGK, HCN1,
NR2E1, RPP21, RP11-510I6.2, BST1, FANCC, PLAC9, PRR7, MALRD1, ADAM3A, NPM3, FAR2P3, FBXW12, CLSPN, ING2, FAM227B, CEP112, LZTS2, GCSH, AC009237.8, MIDEAS, FAM27E3, LETMD1, PLPPR2, CFAP206, TECRP1,
UGT1A1, RPL7P9, KHDC1, PARP11, GALNTL5, ACSM2B, CD27, TTC34, MS4A7, FAM86DP, INPP5E, TJP1, RHOXF2, GPATCH11, FCN1, IGFLR1, STOML1, EIF3EP2, PACS2, SLC8B1, GSG1, SHANK2, GCSHP5, WDR59, ZC3H12D,
PCDHGA5, RP11-646D13.1, HACE1, CATSPERB, CDYL, SPATA32, ZNF260, ZNF212, BRD4, CCL15, AARS2, TMEM119, KIAA1210, ZNF880, SLC68A1, LHX9, RNF121, CTSO, PLEKHS1, RP11-805L22.2, CIART, NALCN, MNS1, TRMT2B, CIBAR1P2,
SLIRP-OT1, ZNF576, KATNIP, ZNF157, PLA2G4E, TTLL9, AC013262.1, AGMO, ARFRP1, ITGAD, GNG7, RPH3A, ANKS3, PPP1R27, BCORP1, RP11-169L17.3, PINLYP, RNASEH2B, NOL9, RPL12P1, ARLN, TPP2, HSD17B7, LYPD3, THAP9,
ZBTB37, NR1I3, RPL10P3, WFDC8, EXPH5, UTP6, RP11-77I22.4, SLC9A4, CLVS1, FRY, ZNF268, LRRIQ1, MICB, MYO3B, MINDY1, CSF3R, ZNF8, MARCKSL1P2, IRAK1BP1, MKNK1, FARSB, HAX1, AJUBA, RP11-153I24.5, RPL34P31,
PFAS, APBA2, C12orf43, ATP1B2, CREG2, KLHDC8B, TENT4B, SPECC1L-ADORA2A, RPL32P3, PAEP, CFAP36, EP400P1, PARPBP, NPHP3, ALG11, STRN, TECR, CNTLN, ZNF500, IQANK1, MTMR14, AC007679.1, NAPG, SLC36A3, CLK4,
ZNF253, DCLRE1C, SLC35F1, BRIP1, SLC2A11, IRF3, ADAM22, MARCHF9, SHISA9, KCNE3, HVCN1, C20orf144, SKINT1L, NUP43, FASTKD1, PXYLP1, RNF220, PURA, RP11-621K7.1, RPL34P27, CFAP299, FFAR2, POLR1D, CDH7, ECHDC2,
SUCLG1, ZNF876P, SLC35B4, PDZD7, RBM6, AACS, FOXP2, QPCTL, WDR82, VWA5B1, NUDT7, GS1-184P14.2, CMBL, GPR82, TANGO2, SERAC1, PPIAP11, TYW2, DNAH17, HEMK1, ZNF66, PPIP5K2, AC136289.1, SPPL3, ANKZF1,
ZNF385A, SRARP, PAPOLG, ISG20, SRSF8, WDPCP, PIGG, UBE3D, CORO2A, MYH10, SPTLC1, FBXO8, DRC9, DGKB, INSYN1, HSD17B1, PIK3IP1, PDE6B, LRATD2, LRAT, NR2C1, RFFL, NIFKP4, RND2, RP4-569D19.5,
MARCHF8, SFXN1, MAN1C1, RIN2, SRD5A3, CYP8B1, DTD2, KDM4B, ZNF737, RPL7P23, SLC60A1, GRM6, CDKAL1, ZYG11A, RPP14, NBEAP1, SRGAP3, PIDD1, RGMA, TBC1D24, RDH13, PAN3, POU5F2, SLC44A5, ALOX12P2,
ZNF33A, EEF2K, NCAPH2, TCTN3, MECR, AL049794.1, KLHL6, TACC2, ATP6V0A2, PIK3CB, TMEM169, RILPL2, BEND7, ALKBH6, RP11-51O6.1, MBIP, APOL4, PUS7L, LIPH, ZNF623, SNX11, RSF1, NTAN1, LMBR1L, BCL11A

Transcription factor: ZNF540 (zinc finger protein 540)
